Organism: Homo sapiens
Source: Probes & Drugs

Targets (8):
- AMPC: biochemical pActivity 5.45
- KDM4E (lysine demethylase 4E): biochemical pActivity 4.4
- KMT2A (lysine methyltransferase 2A): biochemical pActivity 4.85
- LMNA (lamin A/C): biochemical pActivity 4.45
- MAPT (microtubule associated protein tau): biochemical pActivity 4.8
- MEN1 (menin 1): biochemical pActivity 4.85
- REP: covalent; biochemical pActivity 5.39
- RORC (RAR related orphan receptor C): biochemical pActivity 5.57

Compound: PD234857
